microRNA set: NONHSAG003821
Species: Homo sapiens
Database: miEAA, NPInter precursor

microRNAs (1):
hsa-mir-216b
